# positive regulation of programmed cell death

Organism: Canis lupus familiaris
Source: Gene Ontology annotations
Aspect: biological process
Evidence codes: IBA biological aspect of ancestor; IEA electronic annotation

Any process that activates or increases the frequency, rate or extent of programmed cell death, cell death resulting from activation of endogenous cellular processes.

Genes annotated directly (1):
- HTATIP2 (HIV-1 Tat interactive protein 2): involved in, IBA

Genes annotated directly: involved in, IEA (6):
LRRK2 RIPK1 SARM1 TNF AIFM1 BNIP3

Further genes annotated to more specific terms (232):
A0A8I3MAL8, A0A8I3MHY8, A0A8I3MZ70, A0A8I3NLJ4, A0A8I3PR71, A0A8I3PVH6, A0A8I3PZL8, A0A8I3QT53, A0A8I3RYJ4, ABL1, ACSL4, ADAMTSL4, ADRB1, ADRB2, AGT, AGTR2, AHCYL1, AIFM2, ANKRD1, ANXA1, APAF1, APBB1, ATF3, ATF4, ATF6,
ATM, BAK1, BAX, BBC3, BCAP31, BCL10, BCL2, BCL2A1, BCL2L11, BCL2L14, BCL2L2, BCLAF1, BID, BIK, BMF, BNIP3L, BOK, BTG1, CASP10, CASP12, CASP14, CASP2, CASP3, CASP4, CASP6,
CASP7, CASP8, CASP9, CAV1, CCAR2, CD40LG, CLIP3, CLU, CRADD, CSRNP3, CTNNB1, CTNNBL1, CYLD, DAB2IP, DAPK1, DAPK2, DAPK3, DCUN1D3, DDIT3, DDX20, DEDD2, DHCR7, DIABLO, DLC1, DNAJA1,
DUSP6, E2F1, E2F3, ECSCR, ECT2, EEF1E1, EMILIN2, F2R, FADD, FAM162A, FAP, FASLG, FBXW7, FOXA1, FOXO1, FOXO3, G0S2, GPLD1, GSDME, GSK3A, GSK3B, GZMA, HDAC3, HMGB1, HOXA5,
HTRA1, HTRA2, HTRA4, HTT, IFNG, IGFBP3, IL10, IL12A, IL12B, IL6, ING5, INHBA, IP6K2, ITGA4, JMY, KCNMA1, KCTD10, LATS1, LATS2, LCK, LOC100688321, LOC485601, LTA, LTBR, MAP3K10,
MAP3K11, MAP3K20, MAP3K5, MCL1, MCU, MELK, MFN2, MLLT11, MSX1, MTCH1, MTCH2, MYBBP1A, MYLK3, NACC2, NCK1, NCK2, NCOA1, NDUFA13, NET1, NEURL1, NGFR, NHERF1, NKX3-1, NOTCH1, NUPR1,
OMA1, PAWR, PDCD1, PDCD4, PERP, PHLDA2, PHLDA3, PIK3CB, PIK3CD, PIP5KL1, PLA2G1B, PLA2R1, PLCG1, PLEKHF1, PLEKHN1, PMAIP1, PML, PPID, PPP2R1B, PRELID1, PRKCI, PRNP, PRR7, PTRH2, PXT1,
PYCARD, QRICH1, RAPGEF2, RBM5, RGCC, RHOB, RIPK2, RIPK3, RNF183, RPS3, RRP1B, SAV1, SFRP1, SFRP2, SFRP4, SIK1, SMPD1, SOD2, SOX4, SP1, SPDEF, SPHK2, STK17A, STK17B, STK3,
STK4, STPG1, TCTN3, TFAP2B, TFAP4, TFPT, TGFB1, TGFB2, TGM2, THBS1, TLE5, TLR4, TMC8, TMEM164, TNFRSF12A, TNFRSF1B, TNFRSF8, TNFSF10, TNFSF14, TP53, TP53BP1, TP53BP2, TP63, TPD52L1, TRAF2,
TRAF7, TSC22D1, UBE2Z, UTP11, WNT5A, ZBP1, ZNF622

Identifier: GO:0043068
Synonyms: up regulation of programmed cell death; up-regulation of programmed cell death; upregulation of programmed cell death
Parent terms: is a regulation of programmed cell death; is a positive regulation of cellular process
Regulates: positively regulates programmed cell death
Child terms with annotated genes: positive regulation of apoptotic process (229); positive regulation of programmed necrotic cell death (3); positive regulation of ferroptosis (5); positive regulation of hydrogen peroxide-mediated programmed cell death (1)
